Gene set: Children's interstitial lung disease
Species: Homo sapiens
Database: Enrichr library Rare Diseases AutoRIF Gene Lists
Set type: genes associated with a disease
Resource: https://amp.pharm.mssm.edu/geneshot/

Genes (290):
DAO WNT7B IL13RA1 SFTPB ICOS ERBB3 KL ERBB2 CD1C NKX2-1 PAX8 TBX4 LAMP1 AIP ALK MAF TMEM67 MSC SOS1 PSEN2 FLNA BCR ACE2 HJV TRAF6
CD44 IL6 CCL2 PIR SOX2 TANK TTF1 IL17A NPC2 ECD NLRP3 SCD ATM FGFR1 GAB1 DNAJB9 VCP HPS6 COPA IL18 FARSB CD52 CDA IGFBP3 CASP3
CST3 ARAF DKK1 CCL7 GABARAPL2 CD2 F12 C3 ABO TJP1 HMGB1 CD4 F9 INS IL11 MMP12 CD68 ITGA3 CAPS MUC5B OPTN NUCLEOLIN HES1 MTOR NPC1
HAMP AKT1 SMAD6 SRY EGF CSTB TOMM40 MUC2 MUC4 JAG2 NOD2 ADORA2B NBN LEP HP CD58 MSN PTPN11 CCL3 TP63 TLR4 NMB DLD MARS1 RAF1
PEX13 STAM MAP2K1 SFRP2 TTPA KIT C5 CX3CL1 ACTA2 SMAD2 DCHS1 IL10 LAMP3 GATA2 ASXL1 SH2D1A FGFR3 SPP1 HEY1 GAN CDC20 MYD88 MKI67 IL15 CXCR1
FGFR2 MUC1 CSF3R ADM CASR CD33 EPHA2 DLK1 MVP NOTCH1 FOXM1 PTPN22 GPI LRBA KRAS FGFR4 MPO CKAP4 MUC20 CCR2 BAD BCL2A1 HLA-DQB1 MMP3 MIF
CD274 CD163 LIF TERT MUC5AC RAG1 AXL EPCAM REN BRAF NTRK1 PIK3CA TLR2 TLR9 VEGFA CD80 NRAS CXCR4 IGF1 HGF MST1 RAC2 EFS ICAM1 HPS1
MAPK14 FGF1 GRP CD34 SSB GRPR STAT4 BCL2 SCT CAPS2 FLCN CACNA1F IFIH1 RGS1 PKD1 MCL1 PAH HLA-DPB1 BAX CRP HLA-DRB1 ANG MUC7 ABCA3 PCNA
SHOC2 MUC16 SFTPC HLA-B TOMM5 YAP1 HPR CD28 CCR7 TLR3 CD1A TP73 SERPINA1 CCL5 PAM STAT1 CX3CR1 IL18R1 SNAI1 BLM APC GRB2 ACE ACD NCF1
POSTN CXCL1 STAT5B UBE2L3 EGFR OMD VIP FOXP3 PTEN IL17C EPHA4 TGFB1 SQSTM1 FOXA3 CTLA4 KRT14 RHO CXCL10 HLA-C CSF2RA CD207 PRTN3 CXCL9 AQP4 TTN
STING1 SPDEF CD14 TNF CFTR CD86 HPD P4HA3 ABCA1 SFTPA2 CHIA GSDMB FEV KY AJUBA JAG1 MGA XBP1 ACR CASP4 TSLP TBK1 SRC WT1 NFKBIA
STAT3 CCNB2 DEFB4A CD40 NFKB1 MMP9 TCF21 PLIN2 IL13 TP53 HBA1 DNAJC10 CCN2 NCF2 GRHL2
